15474998-tableS1a
Homo sapiens, Harmonizome dataset GeneSigDB Published Gene Signatures

Study: PMID:15474998
Link: http://genesigdb.org/genesigdb/signaturedetail.jsp?signatureId=15474998-tableS1a
Set type: PubMedID
Association: gene-PubMedID associations by PubMedID of publication reporting gene signature
Measurement: association by data aggregation

Genes (529):
PKDCC, ABCA1, PLAU, RPL37, LITAF, JUP, ANXA2, ITGB5, MAF, TMEM106C, MKNK2, CCND1, AP2A2, GNB2, CCRL2, IRF7, ATP6V0E1, HSPA5, CLCN3, MGLL, CPT1A, SPEG, TCF25, SLC25A39, KLK8,
PRNP, ALDH2, MT3, ROMO1, DIAPH1, MRPL53, CRTAP, GRK6, ATP6V1H, APP, PGM2, KLF10, SERP1, UQCRC2, RASSF1, NDUFB5, CLEC4D, UQCR11, MDH2, TCEAL9, PKP4, FGR, YIPF5, KIAA0930, RAB31,
NDUFA13, RHOA, MARCKS, BASP1, MSN, PKP2, IVD, TGFBI, NDUFS1, LTC4S, S100A10, ENG, CISH, UBXN1, CYBB, CDC42EP4, SWI5, GLB1, ATF4, QKI, USE1, IGFBP4, PLOD3, KCNAB2, BCL6,
ABCC3, TXNIP, SPTAN1, CHCHD7, NECAP1, SASH1, TWF2, MOB1A, PDXK, CKB, CD164, IRF5, CD48, STK10, SRP14, CAPG, SH3GL1, HLA-A, H2BC4, NPM1, GIPC1, HERPUD1, HLA-DMB, MAFB, IL6ST,
NUDT9, TWSG1, CCL4, VPS35, RAB34, CASP2, F10, ABCC1, SLC31A1, ESYT1, ZNRD2, PLS3, SEPTIN7, H3C3, SNX14, RPS6KA1, GSN, SLC35E4, PSMB8, PTPN1, SCD5, TAGLN2, ITGB2, HSPA4, ST3GAL4,
FTH1, MSRB1, UBALD2, GCLM, PRKACB, SLC25A4, LMO2, CRYBG1, PRKCB, ALDH7A1, ELOVL5, TMEM230, S100A6, S100A4, FDPS, GRN, WNK1, SSBP1, PLCG2, TMED3, DAP, ATP6V1B2, HSPD1, TIMM17A, KLF13,
SKAP2, SNX12, NDUFA3, TMSB4X, CTSH, UNC119, NDUFC1, ALAS1, SNORD14C, FAM107B, EEPD1, PRDX2, COMMD1, MAGED1, NAV1, GLRX, TRIM25, CCDC12, GNGT2, MSR1, AIFM1, HOPX, COX7A2, COX7C, GLRX3,
HBEGF, SRGN, HLX, P4HA1, ICAM2, SGCE, ACAA2, CCL3, AP2M1, ID3, NDUFS5, MFNG, COL18A1, F7, JPT1, RBM39, CCT3, HLA-DQB1, GADD45A, PTPRS, ANKRD28, XIST, ELOB, SAA3P, YWHAZ,
ITM2C, EMP3, CD74, KLF3, INO80C, CD5L, CD37, LGALS1, FGFR1, SURF1, ARHGDIA, MYADM, LY6E, INO80E, ICAM1, LFNG, CDKN1A, ZFP36L2, NDUFA7, H1-2, CHCHD10, PADI4, CYTIP, LILRB3, MPEG1,
CNPY2, CCL2, SNX6, HLA-DRB5, TNFSF12, SNX2, CD93, HSPA9, ZRANB2, MYH9, GAA, ARHGEF1, DIPK2A, PTPN9, TBC1D20, PHLDA3, SESN1, MCL1, MFGE8, PLEKHO1, TBC1D1, GUCA1A, SLC38A2, ACO2, CENPB,
PRR13, SLPI, CSTB, IRF1, FLNB, PPP2R5C, ATP1A1, ITGB7, TAPBP, HSPE1, LTB4R, SNX5, AP1B1, FCGR2B, HCK, IL17RA, PTGIS, ATXN10, COMMD6, CISD1, ADSS2, ADSS1, ITGAM, SARAF, FCGR1A,
CTDSP2, ATP5F1A, PLIN2, IFITM3, BCAP29, FOXP1, GAS6, CREG1, NFIX, PFKL, SMAD2, MMP12, PLP2, ATP6V0A1, TM2D2, WBP2, SCARB2, RASSF5, LBR, SPNS1, PRDX3, FKBP11, PTMA, LAMP2, TLN1,
NDUFAB1, RPL34, RRAS, DAB2, PTRH1, ATP2A3, PALM, GLIPR2, DDAH2, NDUFA2, SLC25A25, CYB5R1, DHRS3, MMP9, SPATS2, LRPAP1, PDLIM1, SELPLG, CNN2, CHRAC1, TFDP1, CYFIP1, UBA3, LPL, NME4,
IGF1, POLR2G, DNASE1L1, NFIC, NINJ1, TCN2, CITED2, NISCH, HNRNPD, GUCD1, TMEM50B, CD81, HLA-DQA1, SYK, TMEM14C, STX3, CSF1, SIGMAR1, RBM3, NFKBIA, HMOX1, RGS19, RPS6KA2, FABP5, FXYD5,
NLRX1, SLC48A1, CORO1C, MRPL41, SH3BP2, IL4R, SLC7A7, RAB11B, IPO5, PTGS1, CDC34, TFRC, GLUD1, ZMAT3, MGST3, CEACAM1, RNASE4, LTA4H, HLA-DMA, CD68, CD79A, CLTA, COX7B, RDH11, CALM1,
SUGT1, FAM20C, PSEN1, NT5DC2, SP100, CRIP1, NBR1, PRKCD, TIMM8B, PLAUR, XPR1, AKR1B10, GDF3, RELA, MAPKAPK2, CSF2RA, KCNN4, CTTN, NCF1, CAPNS1, ATP5MK, SHISA5, CAPZB, SERTAD1, TUBB,
LRP1, SLC61A1, TSKU, SNORD34, CTBP1, STAT6, GGTA1P, TPM4, IVNS1ABP, GLTP, CARD19, COX6C, RHOC, CAPN1, PTAFR, CCN3, DOCK2, BCL2L11, NCF4, S100A1, NEK6, DYNLT1, RNH1, CMTM7, RASA4,
PSAP, PTPN6, NDUFB8, GADD45B, ARHGAP45, HCLS1, SMAD1, HK2, STEEP1, LASP1, QNG1, CLTC, EBI3, PGRMC1, STX4, SLC11A1, MNT, CD28, ISYNA1, ARHGEF7, CRK, ARHGAP9, CETN3, RNASET2, IGSF8,
TXNDC12, VAMP4, RUFY1, IER3, TMED10, CCL8, GPSM3, CTSK, RPP21, PSMD1, ANPEP, TNFRSF1B, NDUFV3, SEMA4A, NUDCD2, HMGCS1, ZDHHC14, CMIP, HSBP1, LARGE1, HIPK2, LY86, PSMB9, DAZAP2, ARF4,
P2RX1, DCK, PLGRKT, LAT2, TNIP1, CEBPA, USP4, LSP1, LRP10, DUSP6, CD276, STAB1, EPHB4, ATP5IF1, EZR, AHNAK, MRPL28, STOM, ST6GAL1, ABCE1, IQGAP1, CELA1, CORO1A, PTPRO, SNORA3A,
LILRB4, ZWINT, CDT1, CSF3R, UQCR10, RASA3, BCAP31, ECPAS, PCYOX1, SLIRP, CUL2, TPM1, CDK1, BLNK, IL10RB, ADGRE5, RNF181, UQCRH, NPDC1, GDPD3, KRAS, EMC8, ANXA5, ACTR3, PRMT2IP,
SGK1, VTI1B, IRF9, NCOR2
